# Human rhinovirus B86 3D

Organism: Homo sapiens
Source: Enrichr library Virus-Host PPI P-HIPSTer 2020
Set type: human proteins that interact, or are predicted to interact, with a virus or viral protein
Resource: http://phipster.org/

Genes (32):
- ACTN1 (actinin alpha 1)
- APP (amyloid beta precursor protein)
- ATM (ATM serine/threonine kinase)
- ATP5F1B (ATP synthase F1 subunit beta)
- BAG3 (BAG cochaperone 3)
- BRCA1 (BRCA1 DNA repair associated)
- CBX5 (chromobox 5)
- CD8A (CD8 subunit alpha)
- CDK2 (cyclin dependent kinase 2)
- CTNNB1 (catenin beta 1)
- CUL1 (cullin 1)
- CUL3 (cullin 3)
- EGFR (epidermal growth factor receptor)
- ESR1 (estrogen receptor 1)
- EZR (ezrin)
- FN1 (fibronectin 1)
- GRB2 (growth factor receptor bound protein 2)
- HBM (hemoglobin subunit mu)
- HSPA4 (heat shock protein family A (Hsp70) member 4)
- MSN (moesin)
- NPM1 (nucleophosmin 1)
- PLS3 (plastin 3)
- POU2F1 (POU class 2 homeobox 1)
- RAD23B (RAD23 nucleotide excision repair protein B)
- SKP1 (S-phase kinase associated protein 1)
- STAT3 (signal transducer and activator of transcription 3)
- SUMO2 (small ubiquitin like modifier 2)
- TAP2 (transporter 2, ATP binding cassette subfamily B member)
- TERF2 (telomeric repeat binding factor 2)
- TP53 (tumor protein p53)
- UBC (ubiquitin C)
- YWHAQ (tyrosine 3-monooxygenase/tryptophan 5-monooxygenase activation protein theta)
